# occipital horn syndrome

Organism: Caenorhabditis elegans
Source: Alliance of Genome Resources disease annotations
Evidence codes: IEA electronic annotation

A metal metabolism disorder characterized by hyperelastic and bruisable skin, hernias, bladder diverticula, hyperextensible joints, varicosities, abnormal copper transport, and multiple skeletal abnormalities that has material basis in X-linked recessive inheritance of mutations in ATP7A on Xq21.1. This disorder is allelic to Menkes disease.

Associated genes (1):
- cua-1 (P-type Cu(+) transporter): implicated via orthology, IEA based on ATP7A (Hsa), CCC2 (Sce)

Identifier: DOID:0111272
Synonyms: EDS9; EDS IX; Ehlers-Danlos syndrome, occipital horn type; Ehlers-Danlos syndrome type 9; Ehlers-Danlos syndrome type IX; OHS
Parent terms: is a X-linked recessive disease; is a Ehlers-Danlos syndrome; is a cutis laxa; is a metal metabolism disorder
